Gene list: PMC4496176-oncotarget-06-8687-s003.xls-breast Down-Regulated-00512 Mucin Type O-Glycan Biosynthesis 28
Species: Homo sapiens
Database: Enrichr library Rummagene signatures
Study: PMC4496176
Set type: gene sets mined from supplementary tables of open-access papers
Resource: https://rummagene.com/

Labelled down (18):
- PPARA (peroxisome proliferator activated receptor alpha)
- PBX1 (PBX homeobox 1)
- NFE2 (nuclear factor, erythroid 2)
- RFX1 (regulatory factor X1)
- PLXNA2 (plexin A2)
- TCF4 (transcription factor 4)
- EN1 (engrailed homeobox 1)
- LHX3 (LIM homeobox 3)
- NFE2L1 (NFE2 like bZIP transcription factor 1)
- SMAD3 (SMAD family member 3)
- POU3F2 (POU class 3 homeobox 2)
- REST (RE1 silencing transcription factor)
- EBF1 (EBF transcription factor 1)
- POU6F1 (POU class 6 homeobox 1)
- NR1I2 (nuclear receptor subfamily 1 group I member 2)
- TBP (TATA-box binding protein)
- PAX2 (paired box 2)
- FOXI1 (forkhead box I1)
